ELAV like RNA binding protein family (ELAVL)
Homo sapiens, HGNC gene groups

References: PMID:37697079.

Identifier: HGNC group 2291

Members (4):
ELAVL3 ELAVL4 ELAVL1 ELAVL2
